# MP:0001255 decreased body height

Organism: Mus musculus
Source: Enrichr library MGI Mammalian Phenotype 2017
Set type: genes associated with a phenotype

Genes (23):
Med1, Lrrk1, Lpar1, Nppc, Lmna, Erp44, Ihh, Wwtr1, Tent5a, Dnm3os, Acp2, Ctsk, Smpd3, Hgs, Runx3, Fgfrl1, Mir140, Herc1, Tgfb1, Mgp, Flnb, Scube2, Dll1
